Dry Eye Syndromes
Homo sapiens, Enrichr library DisGeNET

Set type: genes associated with a disease
Resource: https://www.disgenet.org

Genes (59):
- IL1A (interleukin 1 alpha)
- PAX6 (paired box 6)
- TGFBR2 (transforming growth factor beta receptor 2)
- CXCL8 (C-X-C motif chemokine ligand 8)
- BRCC3 (BRCA1/BRCA2-containing complex subunit 3)
- TGFB3 (transforming growth factor beta 3)
- IL18 (interleukin 18)
- BDNF (brain derived neurotrophic factor)
- TGM2 (transglutaminase 2)
- LBR (lamin B receptor)
- S100A1 (S100 calcium binding protein A1)
- SOD1 (superoxide dismutase 1)
- HPGDS (hematopoietic prostaglandin D synthase)
- CREB1 (cAMP responsive element binding protein 1)
- ICAM1 (intercellular adhesion molecule 1)
- DEFB4A (defensin beta 4A)
- THBS1 (thrombospondin 1)
- SFTPD (surfactant protein D)
- ACAT1 (acetyl-CoA acetyltransferase 1)
- ESR1 (estrogen receptor 1)
- IL1B (interleukin 1 beta)
- MUC7 (mucin 7, secreted)
- IL6 (interleukin 6)
- DEFB4B (defensin beta 4B)
- POMC (proopiomelanocortin)
- GJB2 (gap junction protein beta 2)
- MUC5AC (mucin 5AC, oligomeric mucus/gel-forming)
- VDR (vitamin D receptor)
- CASP8 (caspase 8)
- LGALS3 (galectin 3)
- ZMPSTE24 (zinc metallopeptidase STE24)
- TGFB1 (transforming growth factor beta 1)
- S100B (S100 calcium binding protein B)
- PTGS2 (prostaglandin-endoperoxide synthase 2)
- RNF125 (ring finger protein 125)
- JAG1 (jagged canonical Notch ligand 1)
- CCL2 (C-C motif chemokine ligand 2)
- TGM1 (transglutaminase 1)
- PLTP (phospholipid transfer protein)
- MMP9 (matrix metallopeptidase 9)
- SCN9A (sodium voltage-gated channel alpha subunit 9)
- DNASE1 (deoxyribonuclease 1)
- TNF (tumor necrosis factor)
- NLRP3 (NLR family pyrin domain containing 3)
- MUC1 (mucin 1, cell surface associated)
- NLRP6 (NLR family pyrin domain containing 6)
- AR (androgen receptor)
- B2M (beta-2-microglobulin)
- TGFB2 (transforming growth factor beta 2)
- SOAT1 (sterol O-acyltransferase 1)
- MAP2K7 (mitogen-activated protein kinase kinase 7)
- EGFR (epidermal growth factor receptor)
- NLRP1 (NLR family pyrin domain containing 1)
- EFNA5 (ephrin A5)
- ELOVL4 (ELOVL fatty acid elongase 4)
- IFNG (interferon gamma)
- SPRR1B (small proline rich protein 1B)
- LMNA (lamin A/C)
- PTGDS (prostaglandin D2 synthase)
